Organism: Homo sapiens
Source: ChEA3 tissue library, lung
Content: genes co-expressed with the factor in samples of this tissue

Co-expressed genes (300):
SLC4A5, PRDM5, GOLGA6L22, USHBP1, ZNF583, AC010886.2, WDR17, DRAXIN, LRRC57, ZBTB8A, C8orf74, SCAI, ZNF717, ZNF506, PRR13P5, SANBR, CCDC158, ADGRG4, GALR1, MBD5, CHRNA7, MAK, DGKH, NPHP3, VMAC,
ATP1A2, EPC1, ZNF721, ZNG1F, CSPG4P12, FCRL1, ZKSCAN3, ZNF280D, SHISAL2A, ZNF737, KCNK6, DIP2A, CTB-1048E9.7, CYP4V2, CA6, RP11-7G12.1, ABRAXAS1, IL40, RPS3AP40, RP11-713H12.1, MTATP6P27, WHAMM, ZNF33B, KIF6, FBXL20,
ZC3H6, MPV17L, AC009961.2, ZNF585B, DSTYK, CCDC171, ZFP14, POC1B, RILPL2, AC016691.2, LYPD5, ACACB, FAM186A, AGO3, ZNF529, UPF3AP3, UNC13C, HERC2P9, ASPA, RTN3P1, RP11-555K12.1, SPATA6L, PNPLA1, DMAC2L, S100PBP,
ZNF554, MED15P9, CA5A, FTLP10, UBE2Q2P2, MAGI2, OLA1P3, NXNL2, RP11-345K20.2, DHODH, PPP5D1P, PXYLP1, CCDC144BP, CCDC30, ALPK1, ZNF37BP, INPP5B, PTCHD4, ATP6V0A2, SHPRH, ZNF844, TERB1, ELF2, RP11-307A17.2, TMEM68,
RP11-231P20.2, HOOK3, ZNF793, ZNF273, GOLGA8N, LRIG2, CATSPERB, KIAA2012, TPH2, RP11-454F8.2, TBCK, AKAP6, DNAJC18, ZNF555, ACSM2B, TEX13C, INSYN1, GPALPP1, ALG10B, A1BG, ZBTB37, SFXN2, ZDHHC15, MISO1, HELB,
ZNF677, FLCN, THAP6, MRPS17P1, ZNF568, DBT, N4BP2L2, ZNF493, LINC02210, CEP89, TMPRSS11BNL, LCN15, ANOS2P, ODF2L, MDM4, VPS13B, ADAM32, INTU, SZT2, SLC26A8, ZNF585A, FGF13, CCDC122, CCDC66, SERPINA10,
DDHD1, TTC39B, DCDC1, RP11-484L7.2, TSLIG3C, SRGAP1, SETD4, SLC51A, ZNF224, CFAP69, RAD51D, NOS1, ZNF670-ZNF695, MTO1, KANSL1L, CATSPER2, SMAD2, ZNF208, TPTEP1, NANOG, GSTM2, LINS1, CNTLN, WFDC1, TTC7B,
FCRL2, SSBP2, ZNF788P, NOPCHAP1, SULT1C4, CFLAR, RP11-226E21.4, MRPS33, YAF2, GNPTG, SPTLC3, AC136289.1, REV3L, ZNF141, C2orf81, PAPOLG, RPS6KA3, SPATA21, FAM228B, WHAMMP3, TTC34, SNX29P2, ZNF527, HUNK, AIM2,
CLK4, TEX9, NAPG, IYD, GRIN2B, GYG2, PPM1K, FOXL2NB, KCNA7, ARHGAP42P4, CAPS2, DRC8, LRCH3, NPIPB4, KCNB1, IFT38, FRK, ZNF169, ZNF99, ABAT, LONP2, RILPL1, LINC02898, CEP250, AGBL4,
ZNF429, SLC52A1, THUMPD1, FNTA, FRRS1L, FER, BAZ2B, B4GALNT2, DDX50P1, FAM221A, SRGAP3, MTCO1P11, FBXO15, NEGR1, TCAF2, PLEKHA5, ZNF431, ZNF891, SFT2D2, ZMYM6, GSDMA, ANKLE1, TVP23C, APOL6, TIGD1,
CLN5, PSMG4, WDPCP, ADCY2, CCDC144A, C12orf76, RABGAP1L, CACNB4, C8orf34, LRRC27, NIBAN3, PLEKHA1, GOLGA8R, ERVW-1, CTD-2554C21.2, KATNAL2, ARHGEF9, TEX35, RP11-111M22.2, USP33, SCART1, SDCCAG8, PGBD2, GK5, AC007969.5,
CYB5R5, ZNF345, ABHD18, EPB41L4A, RPS6KA5, SMG1P7, FAM227A, GATAD1, PIAS2, CCDC169, AMD1P4, ANKRD36BP2, PTCHD1, VAMP4, RABL3, NFX1, TPM3P9, DELEC1, CYP46A1, SPACA9, FTO, ZNF383, ZNF471, CHST12, B3GNT4

Transcription factor: CARF (calcium responsive transcription factor)
